# Temtamy syndrome

Organism: Xenopus tropicalis
Source: Alliance of Genome Resources disease annotations
Evidence codes: IEA electronic annotation

A syndrome characterized by variable craniofacial dysmorphism, ocular coloboma, seizures, and brain abnormalities including partial or complete absence of the corpus callosum that has material basis in [zygosity of] mutation in the C12ORF57 gene on chromosome 12p13.31.

Associated genes (1):
- c7h12orf57 (chromosome 7 C12orf57 homolog): implicated via orthology, IEA based on C12orf57 (Hsa)

Identifier: DOID:0111621
Synonyms: C12ORF57-RELATED CONDITION; craniofacial dysmorphism-coloboma-corpus callosum agenesis syndrome; Craniofacial dysmorphism with ocular coloboma absent corpus callosum and aortic dilatation; Dysmorphism, corpus callosum agenesis and colobomas; mental retardation with or without craniofacial dysmorphism, ocular coloboma, or abnormal corpus callosum; Temtamy-Shalash syndrome
Parent terms: is a autosomal recessive disease; is a coloboma; is a syndrome; is a Agenesis of Corpus Callosum; is a Craniofacial Abnormalities
